# familial multiple nevi flammei

Organism: Xenopus tropicalis
Source: Alliance of Genome Resources disease annotations
Evidence codes: IEA electronic annotation

A capillary disease characterized by dark red to purple, nonelevated, sharply circumscribed patches which blanch on pressure with a glass, do not spontaneously regress, and have normal rates endothelial cell turnover.

Associated genes (1):
- gnaq (guanine nucleotide binding protein (G protein), q polypeptide): implicated via orthology, IEA based on GNAQ (Hsa)

Identifier: DOID:0111529
Synonyms: capillary malformations; CMAL; CMC; Congenital Capillary Malformations; congenital capillary malformations, 1; familial multiple port-wine stains
Parent terms: is a capillary disease; is a Port-Wine Stain; is a Vascular Malformations
